Organism: Nakaseomyces glabratus CBS 138
Source: Gene Ontology annotations
Aspect: molecular function
Evidence codes: IDA direct assay; ISS sequence or structural similarity

Genes annotated directly (1):
- HMG1: enables, IDA PMID:34675283; ISS PMID:37754674

GO term: hydroxymethylglutaryl-CoA reductase (NADPH) activity
Catalysis of the reaction: (R)-mevalonate + CoA + 2 NADP+ = (S)-3-hydroxy-3-methylglutaryl-CoA + 2 H+ + 2 NADPH.
Identifier: GO:0004420
Parent terms: is a oxidoreductase activity, acting on the CH-OH group of donors, NAD or NADP as acceptor
